Organism: Danio rerio
Source: Alliance of Genome Resources disease annotations
Evidence codes: IEA electronic annotation

Associated genes (2):
- tor1l1 (torsin family 1 like 1): implicated via orthology, IEA based on Tor1a (Mmu)
- tor1l3 (torsin family 1 like 3): implicated via orthology, IEA based on Tor1a (Mmu)

Further genes annotated to more specific terms (9):
ano3, drd5a, fbxo7, mhc2d8.45b1, mhc2dab, mhc2dbb, mhc2dcb, mhc2dgb, taf1

Disease: focal dystonia
A dystonia that is localized to a specific part of the body.
Identifier: DOID:0050836
Synonyms: focal dystonias; focal dystonia, task-specific; FTSD; Musician's Dystonia; occupational cramp; occupational dystonia
Parent terms: is a dystonia
Child terms with annotated genes: cervical dystonia (5); dystonia 24 (1); X-linked dystonia-parkinsonism (1); blepharospasm (2)
